SELFOTEL
Homo sapiens, DGIdb

Targets (4):
- GRIN2A (glutamate ionotropic receptor NMDA type subunit 2A): inhibitor; GuideToPharmacology
- GRIN2B (glutamate ionotropic receptor NMDA type subunit 2B): inhibitor; GuideToPharmacology
- GRIN2C (glutamate ionotropic receptor NMDA type subunit 2C): inhibitor; GuideToPharmacology
- GRIN2D (glutamate ionotropic receptor NMDA type subunit 2D): inhibitor; GuideToPharmacology
